# NKRF (NFKB repressing factor)

Organism: Homo sapiens
Source: TransmiR v3, ChIP-seq

Level 1: binding at a predicted promoter (59):
- hsa-mir-10392
- hsa-mir-10394
- hsa-mir-10395
- hsa-mir-10396a
- hsa-mir-10399
- hsa-mir-1179
- hsa-mir-1183
- hsa-mir-12136
- hsa-mir-1291
- hsa-mir-1302-10
- hsa-mir-1843
- hsa-mir-185
- hsa-mir-197
- hsa-mir-21
- hsa-mir-301a
- hsa-mir-3135a
- hsa-mir-3150a
- hsa-mir-3177
- hsa-mir-339
- hsa-mir-3648-2
- hsa-mir-3680-2
- hsa-mir-3912
- hsa-mir-3913-1
- hsa-mir-3913-2
- hsa-mir-4477a
- hsa-mir-4477b
- hsa-mir-454
- hsa-mir-4642
- hsa-mir-4647
- hsa-mir-4660
- hsa-mir-4669
- hsa-mir-4706
- hsa-mir-4716
- hsa-mir-4746
- hsa-mir-4754
- hsa-mir-4762
- hsa-mir-4793
- hsa-mir-5004
- hsa-mir-548f-3
- hsa-mir-550a-3
- hsa-mir-5584
- hsa-mir-564
- hsa-mir-5692c-2
- hsa-mir-6125
- hsa-mir-626
- hsa-mir-6501
- hsa-mir-6515
- hsa-mir-659
- hsa-mir-664b
- hsa-mir-6754
- hsa-mir-6775
- hsa-mir-6780b
- hsa-mir-6810
- hsa-mir-6825
- hsa-mir-7-2
- hsa-mir-7-3
- hsa-mir-7705
- hsa-mir-7976
- hsa-mir-8089

Level 2: binding at a promoter supported by high-throughput data (104):
hsa-mir-877, hsa-mir-1303, hsa-mir-3677, hsa-mir-6851, hsa-mir-3158-1, hsa-mir-6783, hsa-mir-6751, hsa-mir-4765, hsa-mir-6816, hsa-mir-6862-2, hsa-mir-7106, hsa-mir-7111, hsa-mir-6834, hsa-mir-6855, hsa-mir-3163, hsa-mir-6840, hsa-mir-3655, hsa-mir-5187, hsa-mir-588, hsa-mir-5697, hsa-mir-6859-3, hsa-mir-6759, hsa-mir-6070, hsa-mir-7851, hsa-mir-3651,
hsa-mir-6889, hsa-mir-4448, hsa-mir-6894, hsa-mir-1285-1, hsa-mir-3691, hsa-mir-940, hsa-mir-6873, hsa-mir-6508, hsa-mir-647, hsa-mir-609, hsa-mir-6885, hsa-mir-4512, hsa-mir-548aw, hsa-mir-6875, hsa-mir-3909, hsa-mir-548d-1, hsa-mir-6836, hsa-mir-6839, hsa-mir-6733, hsa-mir-4742, hsa-mir-1181, hsa-mir-3153, hsa-mir-22, hsa-mir-6893, hsa-mir-6729,
hsa-mir-101-2, hsa-mir-6797, hsa-mir-4771-2, hsa-mir-5088, hsa-mir-658, hsa-mir-6735, hsa-mir-6514, hsa-mir-25, hsa-mir-611, hsa-mir-4727, hsa-mir-4641, hsa-mir-6812, hsa-mir-3146, hsa-mir-4258, hsa-mir-6800, hsa-mir-548l, hsa-mir-130b, hsa-mir-635, hsa-mir-1236, hsa-mir-3122, hsa-mir-16-2, hsa-mir-593, hsa-mir-1322, hsa-mir-7109, hsa-mir-6895,
hsa-mir-6719, hsa-mir-4485, hsa-mir-6516, hsa-mir-6739, hsa-mir-6866, hsa-mir-4263, hsa-mir-942, hsa-mir-1307, hsa-mir-4723, hsa-mir-6786, hsa-mir-6862-1, hsa-mir-6790, hsa-mir-3157, hsa-mir-6758, hsa-mir-93, hsa-mir-106b, hsa-mir-6806, hsa-mir-3939, hsa-mir-15b, hsa-mir-301b, hsa-mir-4461, hsa-mir-320a, hsa-mir-6869, hsa-mir-3657, hsa-mir-3916,
hsa-mir-1914, hsa-mir-591, hsa-mir-4730, hsa-mir-6768
